# PMC7981264-NIHMS1666748-supplement-1666748 Supp Data11.xlsx-Terms With Genes Dn Grade LUAD-Symbol

Organism: Homo sapiens
Source: Enrichr library Rummagene signatures
Set type: gene sets mined from supplementary tables of open-access papers
Resource: https://rummagene.com/

Labelled down (472):
AR, LDLRAP1, CYB5R3, PLA2G2A, FOXA2, CD81, ALDH3A2, SLC9A1, MLST8, AKAP12, PRKAA1, BNIP3L, GCC2, TBX5, SIGIRR, PPP1R13B, OTUD7B, ASS1, GSTA1, NUP153, CAP2, ADH1B, EPB41, NCOR1, HMGCL,
SHC1, PHLDA3, CACNA2D2, ITPR3, EXOC8, CCAR2, PYGM, MPST, SOX5, BOK, BAG1, IFT46, STAT6, NR3C2, APBB1, FMO5, PIK3C2B, AKR7A3, LAMB2, MMP23B, PRKAB1, MAGI1, ARNT, SPTBN1, BBS2,
ABCC4, UTRN, CAST, CRACR2B, BAIAP2, VAMP2, PRKAG1, DYNC2H1, MGLL, AK9, DAPK2, RPS6KA5, CDH5, ABI2, ARL8B, ADH1C, DYNC2LI1, SGSM3, ADH4, PARD3, FRZB, PBX1, PDCD4, ASAH1, APCS,
SORBS2, USP6NL, IFT140, PPFIBP2, SPEN, EZR, IFT43, CAVIN2, NCK2, FABP4, SERPINF2, CDH1, WDR19, MMRN2, DLG1, CNOT12, MAOA, SELENBP1, IRX3, AFMID, NEK7, PPBP, PEBP1, NR2C2, LZTFL1,
WASL, SULT1C2, EPB41L4B, FGD4, IRX5, ACSS1, GSR, CIT, OFD1, TALDO1, FOXO4, PTGDS, MAGI2, GNAZ, PPP1R12B, CSRP1, SHMT1, TGFB1I1, KIF3A, ALDH1A1, PRKCZ, DAG1, MTR, SNTA1, ACADM,
CSTF2, ASAP2, SFTPA2, SYNE1, HSD17B6, MTOR, RAP1GAP, ATP1B1, PLCL1, OTC, SEPHS1, SMAD2, TNS1, IFT80, F12, APOC3, MAP2K3, MYLK, AKR1C3, PTPRU, CTNNA1, PPP2R5A, PLA2G1B, GDF10, SELP,
PAK2, TNXA, SOD3, SORBS1, ASPA, RPS6KA6, NCOA2, ADGRL2, STXBP4, ST6GALNAC1, PRKAR2A, SMYD3, DHRS3, CALCRL, ITGA8, AOC3, LAMA3, SCLY, GSTM1, CAT, AGRN, TM7SF2, TANGO2, ATP8A1, WIF1,
SERPINC1, PLG, LPP, SLC11A2, IFT172, GSTA3, EHD3, ILK, LIMS1, FOXO1, CAPN2, PARVA, CELSR1, PKM, IFT122, SFTPD, AFDN, COMT, GSTT1, ADH5, IRF6, MSRB2, AP2S1, NAPA, PGR,
RGL1, ERBB3, HSPG2, GUCY1A2, DOCK1, BRD1, ME1, CYB5R2, WWC1, ESD, FHL1, TJP1, PRKRA, DCN, GSTM5, FOXO3, ANGPT1, IFT74, STXBP1, IL33, NCKAP1, CEP120, ARHGEF6, ARID5B, PRDM16,
HDAC5, FLOT2, NR2F1, LMNB2, NEO1, EPHX2, GSTA5, OCLN, MYO1C, SFTPA1, CMA1, LAMA2, GAB1, PIK3CA, AKR1C2, JAK1, MEIS1, CLMN, MAPK3, TGFBR2, IFT88, CSRP2, CBY1, SYTL4, MGP,
RRAS, GPX3, STAT3, ZHX2, PRKAR2B, PLCXD3, ALDH3A1, RAMP3, PSMD5, HSPB7, MAPRE2, SH2B1, EZH1, DDAH1, CALD1, DES, HSPB6, PDE5A, CLU, PPP1R12C, EPS15L1, ELN, F9, TTC21B, VWF,
EHD2, AKR7L, ITGA7, IFT81, RPS6KA1, DNPEP, CD34, IDH1, SYTL3, SPTAN1, NAPRT, PLXNA2, AHCYL2, LMNA, CELF2, PPP1R14A, LTBP2, SHANK3, DTX3, TBX2, PGM5, WASF2, TM7SF3, IFT20, CAV1,
GPD1L, ADH7, CAMK2G, MYH10, COL4A4, CMPK1, SOX6, WDR35, MECOM, CYB5R1, RPTOR, IFT54, HNMT, MAP2, RBPMS, ARL6, LRRFIP2, PLCH1, COL4A1, PKN2, KAT7, ZBTB16, AKR7A2, LIPA, CAPN9,
USP2, PTPN13, ARPC1A, LIMD1, PARK7, GJB1, MAOB, RIPK4, AGT, EPB41L1, SLPI, CEP164, PLCD1, NOS1AP, CDKN1B, AKR1C4, RAB27B, ALDH1A2, TKFC, PTK2B, PLCB4, TMOD1, CTDSP1, PLA2G4F, PLA2G10,
SH3KBP1, FGF2, RBL2, EPB41L5, DSTN, CTNND1, CES1, ARHGEF7, ANXA4, DUOX2, TRADD, EPB42, VEGFD, ARVCF, IFT38, NCK1, HDAC6, SETMAR, DKK2, TOLLIP, TBX3, RPS6KA2, STXBP3, XRCC4, HEXA,
AOX1, ACADVL, CAVIN3, ZFHX3, COL6A2, CES1P1, GUCY1B1, MTA1, PFKM, PTK2, ADH1A, POLR3H, PKN1, DNAJC8, EPB41L2, KCNQ1, MUC6, SERPINA5, ITPR1, HSD17B7, FEZ1, COL6A6, HBD, GNG7, HAAO,
IFT57, ATP7A, TGFBR3, A2M, CECR2, SYNPO, MMP28, PRKG1, GPD1, SERPINB6, AHCYL1, ACSM3, DPYSL2, DTX4, GRAP2, MAP3K20, MUC1, TNXB, HBB, ALAD, ALDH2, GTF2I, NFIB, CLDN18, SLC22A3,
UNC13B, CAB39L, ALDH9A1, ARHGEF26, ARHGEF2, AGL, PRDX6, IQGAP2, SMARCC2, VCL, SNCA, EPS8, NQO1, ITGA9, ECHDC1, COL4A3, DUSP16, DMD, AGER, TPPP, AKR1C1, MLPH, DDB2, LDHD, TLN1,
RASGRP2, CES2, FBXW5, NR2F2, CKB, BANF1, ARID1B, RRAS2, MASP2, ACOX2, PYGB, ABAT, ZMYND11, NUMA1, CRK, THRA, GSTA2, PRDX5, NFIX, SYTL1, BLVRB, GPRC5C

Study: PMC7981264
